# positive regulation of mitochondrial membrane permeability involved in apoptotic process

Organism: Macaca mulatta
Source: Gene Ontology annotations
Aspect: biological process
Evidence codes: IBA biological aspect of ancestor; IEA electronic annotation

Any positive regulation of mitochondrial membrane permeability that is involved in apoptotic process.

Genes annotated directly (2):
- ATF2 (activating transcription factor 2): involved in, IEA
- STPG1 (sperm tail PG-rich repeat containing 1): involved in, IBA; IEA

Further genes annotated to more specific terms (4):
GNB1L, RHOT1, RHOT2, VDAC2

Identifier: GO:1902110
Synonyms: positive regulation of mitochondrial membrane permeability involved in apoptotic cell death; positive regulation of mitochondrial membrane permeability involved in apoptotic programmed cell death; positive regulation of mitochondrial membrane permeability involved in programmed cell death by apoptosis; positive regulation of transport across mitochondrial membrane involved in apoptotic cell death; positive regulation of transport across mitochondrial membrane involved in apoptotic process; positive regulation of transport across mitochondrial membrane involved in apoptotic programmed cell death
Parent terms: is a regulation of mitochondrial membrane permeability involved in apoptotic process; is a mitochondrial outer membrane permeabilization involved in programmed cell death
Child terms with annotated genes: mitochondrial outer membrane permeabilization (4)
